Organism: Homo sapiens
Source: Harmonizome dataset PFOCR Pathway Figure Associations 2024
Set type: pathway
Association: protein-pathway associations extracted from figures in published literature
Measurement: association by literature curation

Genes (24):
- AKT2 (AKT serine/threonine kinase 2)
- BAD (BCL2 associated agonist of cell death)
- CDKN1B (cyclin dependent kinase inhibitor 1B)
- ELK1 (ETS transcription factor ELK1)
- ERBB2 (erb-b2 receptor tyrosine kinase 2)
- ERBB4 (erb-b2 receptor tyrosine kinase 4)
- EREG (epiregulin)
- ERRFI1 (ERBB receptor feedback inhibitor 1)
- GRB2 (growth factor receptor bound protein 2)
- GRB7 (growth factor receptor bound protein 7)
- HRAS (HRas proto-oncogene, GTPase)
- HSP90AB1 (heat shock protein 90 alpha family class B member 1)
- MAP2K1 (mitogen-activated protein kinase kinase 1)
- MTOR (mechanistic target of rapamycin kinase)
- MYC (MYC proto-oncogene, bHLH transcription factor)
- PDK1 (pyruvate dehydrogenase kinase 1)
- PIK3R1 (phosphoinositide-3-kinase regulatory subunit 1)
- PRKCI (protein kinase C iota)
- PTEN (phosphatase and tensin homolog)
- RAF1 (Raf-1 proto-oncogene, serine/threonine kinase)
- RPS6 (ribosomal protein S6)
- RPS6KB1 (ribosomal protein S6 kinase B1)
- SI (sucrase-isomaltase)
- SOS2 (SOS Ras/Rho guanine nucleotide exchange factor 2)

Gene list: PMC2880289__F6
Complex deregulation of the Neuregulin/ERBB2 signaling pathway (Pathway Figure Optical Character Recognition, )
Study: PMC2880289
Link: https://pfocr.wikipathways.org/figures/PMC2880289__F6.html
